Organism: Homo sapiens
Source: Human Phenotype Ontology gene annotations

Genes with this phenotype in their diseases (1):
- COG8 (component of oligomeric golgi complex 8): COG8-congenital disorder of glycosylation (OMIM:611182, 1/1)

Genes in whose patients this phenotype was looked for and not seen (2):
- FDXR (ferredoxin reductase): multiple mitochondrial dysfunctions syndrome 9B (OMIM:620887, 0/1)
- PTPMT1 (protein tyrosine phosphatase mitochondrial 1): neurodevelopmental disorder with ataxia and brain abnormalities (OMIM:621199, 0/1)

Further genes annotated to more specific terms (52):
- MT-ND6 (mitochondrially encoded NADH dehydrogenase 6)
- MT-CO1 (mitochondrially encoded cytochrome c oxidase I)
- GCSH (glycine cleavage system protein H)
- MT-TL1 (mitochondrially encoded tRNA leucine 1 (UUA/G))
- FARS2 (phenylalanyl-tRNA synthetase 2, mitochondrial)
- MRPL39 (mitochondrial ribosomal protein L39)
- HTRA2 (HtrA serine peptidase 2)
- NFU1 (NFU1 iron-sulfur cluster scaffold)
- LYRM4 (LYR motif containing 4)
- MECR (mitochondrial trans-2-enoyl-CoA reductase)
- GFM2 (GTP dependent ribosome recycling factor mitochondrial GFM2)
- KARS1 (lysyl-tRNA synthetase 1)
- SV2A (synaptic vesicle glycoprotein 2A)
- MT-TF (mitochondrially encoded tRNA phenylalanine)
- COX11 (cytochrome c oxidase copper chaperone COX11)
- MT-CO2 (mitochondrially encoded cytochrome c oxidase II)
- SLC39A8 (solute carrier family 39 member 8)
- FBXL4 (F-box and leucine rich repeat protein 4)
- POLRMT (RNA polymerase mitochondrial)
- MT-ND1 (mitochondrially encoded NADH dehydrogenase 1)
- MT-TS1 (mitochondrially encoded tRNA serine 1 (UCN))
- CYP27A1 (cytochrome P450 family 27 subfamily A member 1)
- MT-TQ (mitochondrially encoded tRNA glutamine)
- FASTKD5 (FASTK mitochondrial RNA regulator 5)
- SDHB (succinate dehydrogenase complex iron sulfur subunit B)
- DNM1L (dynamin 1L)
- NDUFAF6 (NADH:ubiquinone oxidoreductase complex assembly factor 6)
- COQ4 (coenzyme Q4)
- MT-ND5 (mitochondrially encoded NADH dehydrogenase 5)
- MT-TS2 (mitochondrially encoded tRNA serine 2 (AGU/C))
- VARS2 (valyl-tRNA synthetase 2, mitochondrial)
- SUCLG1 (succinate-CoA ligase GDP/ADP-forming subunit alpha)
- COX16 (cytochrome c oxidase assembly factor COX16)
- LIPT2 (lipoyl(octanoyl) transferase 2)
- HPDL (4-hydroxyphenylpyruvate dioxygenase like)
- ISCA2 (iron-sulfur cluster assembly 2)
- ECHS1 (enoyl-CoA hydratase, short chain 1)
- LYRM7 (LYR motif containing 7)
- MTRFR (mitochondrial translation release factor in rescue)
- IARS2 (isoleucyl-tRNA synthetase 2, mitochondrial)
- NDUFB7 (NADH:ubiquinone oxidoreductase subunit B7)
- SQOR (sulfide quinone oxidoreductase)
- MT-CO3 (mitochondrially encoded cytochrome c oxidase III)
- MT-ND4 (mitochondrially encoded NADH dehydrogenase 4)
- MPV17 (mitochondrial inner membrane protein MPV17)
- TEFM (transcription elongation factor, mitochondrial)
- ISCA1 (iron-sulfur cluster assembly 1)
- HSD17B10 (hydroxysteroid 17-beta dehydrogenase 10)
- IBA57 (iron-sulfur cluster assembly factor IBA57)
- MT-TW (mitochondrially encoded tRNA tryptophan)
- MRPS34 (mitochondrial ribosomal protein S34)
- MT-TH (mitochondrially encoded tRNA histidine)

Phenotype: Abnormal brain lactate level by MRS
A deviation from normal of the level of lactate in the brain identified by magnetic resonance spectroscopy (MRS).
Identifier: HP:0025045
Synonyms: Abnormal lactate level by magnetic resonance spectroscopy
Parent terms: is a Abnormal metabolic brain imaging by MRS
Child terms with annotated genes: Elevated brain lactate level by MRS (52)
